Phenotype: Giant cell granuloma of mandible
Species: Homo sapiens
Database: Human Phenotype Ontology gene annotations
Identifier: HP:0100955
Parent terms: is a Abnormal mandible morphology

Genes with this phenotype in their diseases (1):
- KRAS (KRas proto-oncogene, GTPase): oculoectodermal syndrome (OMIM:600268, 1/2)
